Gene set: PMC3145766-pone.0022856.s007.xlsx-Down-reg-overrep-bp-BINGO-Unnamed 140
Species: Homo sapiens
Database: Enrichr library Rummagene signatures
Study: PMC3145766
Set type: gene sets mined from supplementary tables of open-access papers
Resource: https://rummagene.com/

Labelled down (10):
- CTSC (cathepsin C)
- JADE2 (jade family PHD finger 2)
- RASL11B (RAS like family 11 member B)
- RPS15 (ribosomal protein S15)
- SLC16A9 (solute carrier family 16 member 9)
- SUSD3 (sushi domain containing 3)
- TIA1 (TIA1 cytotoxic granule associated RNA binding protein)
- TTLL4 (tubulin tyrosine ligase like 4)
- YEATS4 (YEATS domain containing 4)
- ZNF185 (zinc finger protein 185 with LIM domain)
